Diarrhea 13
Homo sapiens, Rat Genome Database disease ontology annotations

A disease characterized by neonatal onset of recurrent vomiting and chronic watery diarrhea, resulting in severe failure to thrive. Caused by homozygous mutation in the ACSL5 gene on chromosome 10q25.

Identifier: DOID:9005374
Synonyms: DIAR13
Parent terms: is a Infantile Diarrhea
Evidence codes: IAGP association of genotype and phenotype

Genes annotated directly (1):
- ACSL5 (acyl-CoA synthetase long chain family member 5): IAGP from ClinVar; IAGP from OMIM
